Organism: Homo sapiens
Source: Enrichr library BioPlex 2017
Set type: proteins that physically interact with the named protein or belong to its complex
Resource: http://bioplex.hms.harvard.edu/

Genes (12):
CASP1 CTSK HDAC1 ING2 LACC1 MXD1 MXD3 PHF23 RBBP7 SINHCAF YAF2 ZNF704

Set: ARID4B
